Organism: Homo sapiens
Source: Human Phenotype Ontology gene annotations

Genes with this phenotype in their diseases (2):
- NFKBIA (NFKB inhibitor alpha): ectodermal dysplasia and immunodeficiency 2 (OMIM:612132)
- NTRK1 (neurotrophic receptor tyrosine kinase 1): Hereditary sensory and autonomic neuropathy type 4 (ORPHA:642, very frequent)

Further genes annotated to more specific terms (1):
IKBKG

Phenotype: Aplasia of the sweat glands
Absence of the sweat glands.
Identifier: HP:0011136
Synonyms: Absent sweat glands; Lack of sweat glands
Parent terms: is a Aplasia/Hypoplasia of the sweat glands
Child terms with annotated genes: Aplasia of the eccrine sweat glands (1)
